# homocysteine desulfhydrase activity

Organism: Bos taurus
Source: Gene Ontology annotations
Aspect: molecular function
Evidence codes: IEA electronic annotation

Catalysis of the reaction: L-homocysteine + H2O = 2-oxobutanoate + hydrogen sulfide + NH4+ + H+.

Genes annotated directly (2):
- A0A3Q1M2L1: enables, IEA
- CTH (cystathionine gamma-lyase): enables, IEA

Identifier: GO:0047982
Parent terms: is a carbon-sulfur lyase activity
